Organism: Homo sapiens
Source: Enrichr library PheWeb 2019
Set type: genes mapped to variants associated with a trait
Resource: http://pheweb.sph.umich.edu/

Genes (22):
- AC092687.4
- AQR (aquarius intron-binding spliceosomal factor)
- ATP8A1 (ATPase phospholipid transporting 8A1)
- CCDC179 (coiled-coil domain containing 179)
- CELF4 (CUGBP Elav-like family member 4)
- EIF4E (eukaryotic translation initiation factor 4E)
- GALNT15 (polypeptide N-acetylgalactosaminyltransferase 15)
- KCNN2 (potassium calcium-activated channel subfamily N member 2)
- KIAA0040 (KIAA0040)
- LINC03122 (long independently transcribed non-coding RNA 3122)
- MAGI1 (membrane associated guanylate kinase, WW and PDZ domain containing 1)
- NTM (neurotrimin)
- RBMS3 (RNA binding motif single stranded interacting protein 3)
- RNF180 (ring finger protein 180)
- SQOR (sulfide quinone oxidoreductase)
- TMEM200A (transmembrane protein 200A)
- TNR (tenascin R)
- TRPV3 (transient receptor potential cation channel subfamily V member 3)
- YTHDC2 (YTH N6-methyladenosine RNA binding protein C2)
- ZNF462 (zinc finger protein 462)
- ZNF608 (zinc finger protein 608)
- ZNF770 (zinc finger protein 770)

Gene set: Insomnia
